GO term: argininosuccinate synthase activity
Species: Schizosaccharomyces pombe
Database: Gene Ontology annotations
Description: Catalysis of the reaction: ATP + L-citrulline + L-aspartate = AMP + diphosphate + (N(omega)-L-arginino)succinate.
Identifier: GO:0004055
Parent terms: is a ligase activity, forming carbon-nitrogen bonds
Aspect: molecular function
Evidence codes: IBA biological aspect of ancestor; IEA electronic annotation; IMP mutant phenotype

Genes annotated directly (1):
- arg12 (argininosuccinate synthase): enables, IMP PMID:15704224; IEA; IBA
